Organism: Homo sapiens
Source: miEAA, SM2miR mature

microRNAs (4):
hsa-miR-451a, hsa-miR-24-3p, hsa-miR-144-3p, hsa-miR-101-3p

microRNA set: Cyclosporin A(CsA)
